Muntiacus crinifrons: curated Gene Ontology annotations
Source: UniProt-GOA
Evidence codes: ISS sequence or structural similarity

NADH dehydrogenase (ubiquinone) activity (molecular function, GO:0008137)
- MT-ND4L (NADH-ubiquinone oxidoreductase chain 4L): enables, ISS

mitochondrial inner membrane (cellular component, GO:0005743)
- MT-ND4L: located in, ISS
- MT-CYB (Cytochrome b): located in, ISS

respiratory chain complex I (cellular component, GO:0045271)
- MT-ND4L: part of, ISS
